Organism: Homo sapiens
Source: Enrichr library lncHUB lncRNA Co-Expression
Set type: genes whose expression correlates most with the named gene across public RNA-seq samples
Resource: https://amp.pharm.mssm.edu/lnchub/

Genes (100):
TBCK, CPEB2, TMEM161B, CCDC7, TAS2R30, SPATA31G1, UBN2, PURA, CPLANE1, BDP1, BRWD1, ANKRD26, MBD5, TAS2R19, TRIM52, BLTP1, BCL2, ANKRD36B, LNPEP, PBOV1, TNRC6A, ASH1L, YTHDC2, TBC1D19, AFF4,
ZNF449, SNX13, INTU, ANKAR, DPY19L2, ZBTB20, PCBD2, ZNF814, POLI, ZNF790, KMT2C, ZNF407, GPRIN3, ADAM20, TAS2R13, THAP6, OR2T11, TAS2R3, ZNF417, VPS13B, USP45, KIAA0825, WDFY3, ELOA3BP, ATM,
ZNF611, TAS2R31, ZC3H6, DNAH14, OR1L6, ZNF91, MYO9A, C11orf65, ZNF717, MTR, ZNF37A, HAPSTR1, ELOA2, ZNF573, ZNF280D, ZBTB37, MINDY2, CCDC30, N4BP2L2, MON2, ABCA5, ZNF546, TAS2R4, HMBOX1, SLC22A5,
FAM114A2, ZNF782, VPS13A, KIAA1328, ZNF236, UBA5, PIAS2, ZNF83, FNIP1, ZNF81, ZNF493, METTL15, LIN7A, POU5F2, ANKRD36, NOTCH2NLA, ZNF141, ZNF587B, STH, SHPRH, CLK4, ZBED6, USP17L7, RALGAPA1, PHC3

Gene set: CPEB2-DT
